Organism: Pseudomonas aeruginosa PAO1
Source: Gene Ontology annotations
Aspect: molecular function
Evidence codes: IBA biological aspect of ancestor

Genes annotated directly (1):
- PA0656 (HIT family protein): enables, IBA

GO term: adenosine 5'-monophosphoramidase activity
Catalysis of the reaction: adenosine 5'-monophosphoramidate + H2O = AMP + NH4+. Other substrates include AMP-morpholidate, AMP-N-alanine methyl ester and AMP-alpha-acetyl lysine methyl ester.
Identifier: GO:0043530
Synonyms: adenosine 5' monophosphoramidase activity; adenosine 5'-monophosphoramidate hydrolase activity
Parent terms: is a hydrolase activity, acting on carbon-nitrogen (but not peptide) bonds, in linear amides
